# abnormal nonmotile primary cilium morphology

Organism: Mus musculus (genes given as human orthologs)
Source: Harmonizome dataset MPO Gene-Phenotype Associations
Set type: phenotype
Association: gene-phenotype associations from phenotyping studies of knockout mice
Measurement: association by various assays depending on phenotype

any structural anomaly of a primary cilium which contains a variable array of axonemal microtubules but does not contain molecular motors; nonmotile primary cilia are found on many different cell types and function as sensory organelles that concentrate and organize sensory signaling molecules (Mammalian Phenotype Ontology, MP_0013205)

Genes (29):
TMEM67, MKS1, WDPCP, PKHD1, ALMS1, USH1G, GFY, GRXCR1, NPHP3, FGF10, CDH23, PKD2, CELSR1, MKKS, IFT88, PAX8, WWTR1, INPP5E, IGF1R, B9D1, PCDH15, TMPRSS3, PKD1, SDCCAG8, BBS4,
GLIS3, PDZD7, PTK7, MYO6

Link: http://www.informatics.jax.org/searches/Phat.cgi?id=MP:0013205
